Relations of Homo sapiens GPR142 in curated interaction databases, through Pathway Commons

GPR142 interacts with LNX1 (BioGRID) [PMID 22889411]; SMC3 (BioGRID) [PMID 31010829].